Phenotype: Generalized hypotonia due to defect at the neuromuscular junction
Species: Homo sapiens
Database: Human Phenotype Ontology gene annotations
Identifier: HP:0003397
Synonyms: Generalised hypotonia due to defect at the neuromuscular junction
Parent terms: is a Generalized hypotonia; is a Abnormal synaptic transmission at the neuromuscular junction

Genes with this phenotype in their diseases (2):
- CHAT (choline O-acetyltransferase): congenital myasthenic syndrome 6 (OMIM:254210)
- CHRNE (cholinergic receptor nicotinic epsilon subunit): congenital myasthenic syndrome 4A (OMIM:605809)
